Organism: Homo sapiens
Source: Enrichr library COMPARTMENTS Curated 2025
Set type: proteins located in a subcellular compartment
Resource: https://compartments.jensenlab.org/Search

Genes (106):
- ADRB2 (adrenoceptor beta 2)
- AFTPH (aftiphilin)
- AP1B1 (adaptor related protein complex 1 subunit beta 1)
- AP1G1 (adaptor related protein complex 1 subunit gamma 1)
- AP1G2 (adaptor related protein complex 1 subunit gamma 2)
- AP1M1 (adaptor related protein complex 1 subunit mu 1)
- AP1M2 (adaptor related protein complex 1 subunit mu 2)
- AP1S1 (adaptor related protein complex 1 subunit sigma 1)
- AP1S2 (adaptor related protein complex 1 subunit sigma 2)
- AP1S3 (adaptor related protein complex 1 subunit sigma 3)
- AP2A1 (adaptor related protein complex 2 subunit alpha 1)
- AP2A2 (adaptor related protein complex 2 subunit alpha 2)
- AP2B1 (adaptor related protein complex 2 subunit beta 1)
- AP2M1 (adaptor related protein complex 2 subunit mu 1)
- AP2S1 (adaptor related protein complex 2 subunit sigma 1)
- AP4B1 (adaptor related protein complex 4 subunit beta 1)
- APOB (apolipoprotein B)
- APOE (apolipoprotein E)
- AREG (amphiregulin)
- AVPR2 (arginine vasopressin receptor 2)
- BTC (betacellulin)
- CD207 (CD207 molecule)
- CD3D (CD3 delta subunit of T-cell receptor complex)
- CD4 (CD4 molecule)
- CD74 (CD74 molecule)
- CD9 (CD9 molecule)
- CFTR (CF transmembrane conductance regulator)
- CHRM2 (cholinergic receptor muscarinic 2)
- CLBA1 (clathrin binding box of aftiphilin containing 1)
- CLINT1 (clathrin interactor 1)
- CLTA (clathrin light chain A)
- CLTB (clathrin light chain B)
- CLTC (clathrin heavy chain)
- DAB2 (DAB adaptor protein 2)
- DENND1A (DENN domain containing 1A)
- DNAJC5 (DnaJ heat shock protein family (Hsp40) member C5)
- EGF (epidermal growth factor)
- EGFR (epidermal growth factor receptor)
- ENTHD1 (ENTH domain containing 1)
- EPGN (epithelial mitogen)
- EPN1 (epsin 1)
- EPN2 (epsin 2)
- EPN3 (epsin 3)
- EREG (epiregulin)
- FCGR1A (Fc gamma receptor Ia)
- FZD2 (frizzled class receptor 2)
- FZD4 (frizzled class receptor 4)
- FZD5 (frizzled class receptor 5)
- GAD1 (glutamate decarboxylase 1)
- GAD2 (glutamate decarboxylase 2)
- HBEGF (heparin binding EGF like growth factor)
- HIP1 (huntingtin interacting protein 1)
- HIP1R (huntingtin interacting protein 1 related)
- HLA-DPA1 (major histocompatibility complex, class II, DP alpha 1)
- HLA-DQA1 (major histocompatibility complex, class II, DQ alpha 1)
- HLA-DQA2 (major histocompatibility complex, class II, DQ alpha 2)
- HLA-DQB2 (major histocompatibility complex, class II, DQ beta 2)
- HLA-DRA (major histocompatibility complex, class II, DR alpha)
- HLA-DRB1 (major histocompatibility complex, class II, DR beta 1)
- HLA-DRB3 (major histocompatibility complex, class II, DR beta 3)
- HLA-DRB5 (major histocompatibility complex, class II, DR beta 5)
- HSPA8 (heat shock protein family A (Hsp70) member 8)
- IGF2R (insulin like growth factor 2 receptor)
- IL7R (interleukin 7 receptor)
- KIAA0319 (KIAA0319)
- LDLR (low density lipoprotein receptor)
- LDLRAP1 (low density lipoprotein receptor adaptor protein 1)
- LRP2 (LDL receptor related protein 2)
- M6PR (mannose-6-phosphate receptor, cation dependent)
- MYCBPAP (MYCBP associated protein)
- NCALD (neurocalcin delta)
- NECAP1 (NECAP endocytosis associated 1)
- NECAP2 (NECAP endocytosis associated 2)
- NLRP3 (NLR family pyrin domain containing 3)
- RAB35 (RAB35, member RAS oncogene family)
- RAB3A (RAB3A, member RAS oncogene family)
- RAB5A (RAB5A, member RAS oncogene family)
- RASSF9 (Ras association domain family member 9)
- RORA (RAR related orphan receptor A)
- SCARB2 (scavenger receptor class B member 2)
- SGIP1 (SH3GL interacting endocytic adaptor 1)
- SH3GL2 (SH3 domain containing GRB2 like 2, endophilin A1)
- SLC17A7 (solute carrier family 17 member 7)
- SLC18A1 (solute carrier family 18 member A1)
- SLC18A2 (solute carrier family 18 member A2)
- SLC18A3 (solute carrier family 18 member A3)
- SLC2A8 (solute carrier family 2 member 8)
- SLC32A1 (solute carrier family 32 member 1)
- STON1 (stonin 1)
- STON2 (stonin 2)
- SYNRG (synergin gamma)
- SYT1 (synaptotagmin 1)
- SYT2 (synaptotagmin 2)
- SYT9 (synaptotagmin 9)
- TARP (TCR gamma alternate reading frame protein)
- TF (transferrin)
- TFRC (transferrin receptor)
- TGFA (transforming growth factor alpha)
- TGOLN2 (trans-golgi network protein 2)
- TYRP1 (tyrosinase related protein 1)
- VAMP2 (vesicle associated membrane protein 2)
- VAMP3 (vesicle associated membrane protein 3)
- VAMP4 (vesicle associated membrane protein 4)
- VAMP7 (vesicle associated membrane protein 7)
- VAMP8 (vesicle associated membrane protein 8)
- WNT5A (Wnt family member 5A)

Gene list: CLATHRIN-COATED VESICLE MEMBRANE
